# dendritic cell differentiation

Organism: Bos taurus
Source: Gene Ontology annotations
Aspect: biological process
Evidence codes: IBA biological aspect of ancestor; IEA electronic annotation

The process in which a precursor cell type acquires the specialized features of a dendritic cell. A dendritic cell is a leukocyte of dendritic lineage specialized in the uptake, processing, and transport of antigens to lymph nodes for the purpose of stimulating an immune response via T cell activation.

Genes annotated directly (1):
- LYN (LYN proto-oncogene, Src family tyrosine kinase): involved in, IBA

Genes annotated directly: involved in, IEA (4):
- IL4 (interleukin 4)
- TRPM2 (transient receptor potential cation channel subfamily M member 2)
- IRF8 (interferon regulatory factor 8)
- CSF2 (colony stimulating factor 2)

Further genes annotated to more specific terms (6):
BATF, DCSTAMP, PRTN3, BATF2, CAMK4, F2RL1

Identifier: GO:0097028
Parent terms: is a mononuclear cell differentiation
Child terms with annotated genes: plasmacytoid dendritic cell differentiation (1); myeloid dendritic cell differentiation (6); mature conventional dendritic cell differentiation (2)
